Nelfa (negative elongation factor complex member A, Whsc2)
Mus musculus, ChIP-Atlas target genes

Method: ChIP-seq peaks within 1 kb of the transcription start site, averaged over public experiments; at most 1,000 genes are listed

Genes ranked by mean peak score (1000):
Srsf7, Taf13, H4c3, H3f3b, Rpl3, Polr2a, Nabp1, Calm1, Ifrd1, Arid5a, Zbtb37, Srsf2, Mfsd11, Hsp90aa1, Fus, Hspa5, Calm2, Rsrp1, Hnrnpab, Sub1, Tob1, Ints6, Zfand5, Calr, Srsf5,
Rplp0, Rps20, Arl6ip1, H4c4, Wsb1, Aplp2, BC005537, Gapdh, Hspa8, Atf4, Btg1, Ubb, Btg2, Fam53c, Eef1a1, P4ha1, Gadd45a, H2ax, Jpt1, Znfx1, Cirbp, Dhx9, Eif4g2, Gtf2b, Prdx1,
B2m, Vcl, Mat2a, Pabpc1, Arl15, Plk2, Tra2b, Hsp90ab1, Errfi1, Actb, Slc9a1, Rps12, Fth1, Ier5, Nfkbia, Dnaja1, Peli1, H3c6, Mphosph9, Mtrfr, Epc1, Rsrc2, Nufip2, Kntc1, Srsf3,
Tubb4b, Ing1, Sfpq, Dnajb9, Tfrc, Pcna, Slbp, Ubc, Arl4d, Hnrnph1, Tsc22d1, Hnrnpa2b1, Cbx3, Ftl1, Dynll1, Rps8, Tnrc6c, Klf6, Mcl1, Eif1, Rpl22l1, Rpl7a, Med22, Nucleolin, Glul,
Csrnp2, Serinc3, Ddit4, Baiap2, H4f16, Arrdc2, Cdc42, Ddx3x, Sephs2, Plag1, Urgcp, Taf1d, Bkgd, Nherf1, Zfp963, Ctnnb1, Hexim1, Paxip1, H2ac19, H2ac18, Ulk2, Dnajb4, Spg11, Fubp1, Ctsl,
Tmem183a, H3f3a, Chchd2, Swap70, Eif4a1, Alg1, Ppia, Tsg101, Junb, H4c8, Zfp568, Adpgk, Rps3, Ddx5, Cep95, H1f4, Zfp866, Sertad1, Tob2, Klf2, Ldha, Rps6, Topbp1, Sqstm1, Acly,
Slc25a3, Gadd45b, Rbm14, Gm21992, H3c14, Setd5, Ppp1r10, Mrps18b, Rpl17, Eef2, Hnrnpc, Sod1, Mylip, Dusp1, Gls, Dtd2, Oaz1, Selenot, Rnd1, Rab13, Pnrc1, Pcf11, Nfkbiz, Haus1, H4c14,
Rps27rt, Atp5f1a, Tubb2a, Rpl5, Usp42, Cfap97, Rps9, Sptan1, Ppp1r15a, Plekha4, Mak16, Txnl1, Clk1, Klf10, H3c15, Vegfa, Chka, Ptpn2, Rnf34, H4c18, Cd81, Cpeb2, Rbm12, Cpne1, Pdlim5,
Sgf29, Slc3a2, Styxl1, Mdh2, Pdia3, Catsper2, H2-K1, Arih1, Ier2, Npm1, Asmt, Rpl41, Mafb, Raly, Lrch3, Ttc41, Hsp90b1, Trp53inp1, Mrpl28, Uspl1, Map2k1, Insig1, Rpl9, Lias, Rps2,
Dnajb1, Bsg, Lsm14a, Map2k2, Ssbp1, H1f2, Glcci1, Pgrmc1, Actn4, Por, Phaf1, Ppp1r3c, Klf7, Tatdn1, Ndufb9, Crot, Mob1a, Lrrc28, Ywhag, Ccdc62, Tra2a, Pdss2, H2bc21, H2ac21, H2ac20,
Rpl15, Nkiras1, Zfp36l1, Slc18a1, Atp6v1b2, Sirt1, Acer3, Fasn, P4hb, Serp1, Eif2a, Rpl6, Atp5f1b, Wbp4, Elf1, Slc25a4, Clic4, 2410002F23Rik, Rps26, H2-L, H2-D1, Cabyr, Amacr, Tor1b, Rpl13,
H4c9, H3c7, Top1, Taf2, Rhob, Mapk1, Arl4a, Sf3b1, Rpl23, Manf, Cdk13, B230219D22Rik, Gtf2a1, Smg5, Ulk1, Pdlim7, Sesn2, Rgl1, Kif5b, Degs1, Arpc5, Azin1, Pcyox1, H2bc9, Rnf10,
Rps29, Sdha, Oat, Ccdc127, Psap, Rraga, Jun, Pnp, Zfp619, Stmn1, Rpl36al, Mgat2, Atg4d, Rab35, Rplp1, Btaf1, Fam53a, Nasp, Fbxo30, H4c11, Calu, Ankrd11, Rps13, Cited2, Sgk1,
Dgat2, Aasdh, Sin3b, Phlda1, Irf1, Txn1, Rps15, Mysm1, Rpl10a, Ndufc1, Rbbp6, Amd2, Amd1, Atp6v0c, Trim28, Cdk10, Eif3a, Txnip, Ahctf1, Slc30a9, Slc5a6, Atraid, Psmd8, Napepld, Rras2,
Pih1d1, Aldh16a1, Rps7, Dynlt2a2, Dynlt2a3, Tuba1b, Rrn3, Ppil4, Jak1, Dync1h1, Cotl1, Ccnl1, Rnpc3, Rtn3, Taf4, Lcmt2, Mapda, Rft1, H4c17, Ywhaq, Zfp869, Cat, Dennd6a, Rpl37a, Skp1,
Sec61a2, Tuba1c, Nipa2, Asph, Sphk2, Rpl18, Marchf3, Ern1, Rps24, Cpeb4, Cdk12, Slc2a1, Gpx1, Gadd45g, Pts, Tmbim6, Tmed9, Nxf1, Tmco1, Ppp1r2, Carhsp1, Drg1, Lbh, Pole4, Cdc5l,
Med21, Rab7, Rpl26, Acad12, Tgoln2, Tgoln1, Ier5l, Tpt1, Ndel1, Rpl21, Prpf38b, Rpl35a, Iqcg, Arhgap29, Man1a, Hif1a, Mapkapk2, Zbtb9, Plpp1, Tnfrsf1b, Itpr1, Slc16a1, Ermardl2, Cebpd, Tmem175,
Gak, Mtf2, Nrbp1, Rpl34-ps1, Rpl34, Rps23, Ipp, Impdh2, Snip1, Irs2, Dnali1, Tuba4a, Zmat1, Rnf103, Eif3j2, Eif3j1, Dnm2, Id2, Gch1, Puf60, Tcte3, Tbc1d13, Paip2, Prmt7, E4f1,
Kansl2, Cd164, Rps3a1, AW549877, Esyt2, Rpl7l1, Hmgb2, Cmtm6, Sod2, Nedd9, Fam43a, Hibadh, Iffo2, Ppm1g, Slc38a2, Sec62, Bclaf1, Herpud1, Rpl27, Ep400, Ppp2r5e, Zfp706, Mrpl15, Psmg1, Ints13,
Fgfr1op2, Psma6, Epha2, Rpl18a, Etfrf1, Dnai7, Shld2, Glud1, Zfp655, Glg1, Txnl4a, Naa12, Srp14, Washc4, Tpcn1, Drc10, Ttc32, Appl1, Tmsb10, Zfp119b, Cnnm3, Tdp2, Acot13, Apc, Rpl27a,
Pttg1ip, Adprh, H2bc18, Rnf19b, Canx, Trmo, Snrnp70, Cep83, Lipt2, G3bp2, Poldip3, Paip2b, Itch, Yeats4, Farsa, H2ac25, Rmi1, Hnrnpk, Vps52, Rps18, Golga1, Rps15a, Ermardl1, Tmem14c, Eif5,
Appbp2, Nfe2l2, Ugdh, Fnbp1, H4c12, Oga, Cep85, Hapstr1, Luc7l, Bub3, Tmem39a, Rab33b, Faf1, Cct8, Serf2, Rtn4, Coq9, Ciapin1, Raf1, Tor1aip2, Slc5a3, Mrps6, Ylpm1, Hmgcs1, Cct4,
Stat2, Rpl11, Uros, Bccip, Klhl21, Mtarc2, Mapk14, Rps27a, Pcif1, Clhc1, Wnk1, Immt, Rps28, Ndufa7, Rbm33, Rps10, Zfp119a, Rpsa, Preb, Stmp1, Polr3d, Spr, Actg1, Selenof, Rbm39,
Hs2st1, Slc66a1, Akr7a5, Bzw1, Atp13a1, Rpusd4, Sir2l1, H2bc6, Nubp1, Tiparp, Slc39a10, Atad1, Gfpt1, Abhd16a, Pik3r1, Tbrg4, Slc25a30, Rab3gap1, Zfp868, Ddit3, Usp8, Ttc7, Rpl12, Lrsam1, Tax1bp1,
Mad2l1bp, Atp1a1, Psmd5, Etv3, Srsf6, Kin, Atp5f1c, Tubd1, Rps6kb1, Eef1akmt1, Nars1, H3c13, Smim10l1, Gpx4, Cnn3, Selenos, Tmsb4x, Pstk, Fos, Eif4ebp2, Sde2, Edrf1, Pdia6, Mafk, Cers5,
Bbs2, Dnajb6, Ywhah, Rfesd, Etnk1, Atxn7l3b, Anapc5, Clk4, BC049762, Ccnt1, Slc25a5, Nsrp1, Tsnaxip1, Ranbp10, Zfp397, Uqcrc1, Tmx1, Spart, Hdac1, Atp1b3, Cnbp, Ska3, Mrpl57, Sdc4, Efnb2,
Midn, Slc30a6, Hbegf, Brpf3, Tollip, Mtg2, Smim14, Snrpb, Rpl10, Traf7, Ccdc171, Rnf14, Uba2, Ercc5, Scrn3, Rrm2b, Cirsr, Rgs2, Pim3, Pgrmc2, Rpl8, Aldoa, Add1, Raver1, Mrpl9,
Rfx3, Sar1a, Cox5a, Itm2b, Cycs, Zfp212, Gnai3, Zfp638, Cpt2, Pum1, Capn7, Srp19, Hmox2, Cap1, Snapin, Rps21, Khdc4, Amotl2, Rps14, Psmb4, Swi5, Psme3, Golga2, Gm9949, Adrb2,
Sel1l, Ermard, Dlc1, Plekho2, Plec, Zyx, Rps27l, Mrfap1, Stxbp3, Socs3, Srp9, Hinfp, Akirin1, Ankfy1, Mpg, Topors, Tzmp1, Tcf25, Tuba1a, Rabgef1, Pbld2, Hnrnph3, Hmgcr, Cpsf6, Gtf2h3,
Eif2b1, Ykt6, Nop58, Cfl1, Ube2g1, Pofut2, Taf12, Cdc42se2, Ctsb, Kdelr2, Gm5617, Taf15, Frmd6, Arf6, Rpl13a, Mfap1b, Atf3, Gnpat, Fsaf1, Nars2, Laptm4a, Rnps1, Sppl2a, Mmadhc, Nol10,
D2hgdh, Dmxl1, Uqcc2, Dr1, Jup, Hjurp, Glce, A730008H23Rik, Zfp959, Hnrnpm, Map1lc3b, Pik3r3, Fh1, Nae1, Ca7, Dynll2, Kbtbd2, Ier3, Gstp1, Taok1, Rfwd3, Rpl32, Fam222b, Orai3, Zc3h6,
Napa, Ercc3, Kpna4, Ccnyl1, Trap1, Polr2f, 1700088E04Rik, Sec61a1, Rps19, Tomm34, Rb1cc1, Nop2, Ndufa6, Zbtb35, Zfp1, Pcmt1, Nfyc, Ccdc107, Supt5, Eno1, Rapgef6, Rab21, Nptn, Rhbdd2, Tcta,
Rhoa, Sec61g, Ppp3cb, Utp14b, Acsl3, Trp53inp2, Trmt10c, Ier3ip1, Trir, Psma4, AY074887, Hspa2, Il6st, Rnf4, Ipmk, Ythdf3, 4930453N24Rik, Tubb6, Ddx21, Ubn1, Glyr1, Aldh3a2, Nfu1, Dbnl, Btf3,
Vamp1, Ets2, Serbp1, Ubxn7, Kmt5b, Coro1b, Unc50, Coa5, Zfp213, Lbr, Morc3, Malsu1, Gm27021, Emc8, Cox4i1, Slc31a1, Fkbp15, Vapa, Rasl11b, Cebpa, Zzz3, Ptbp1, Leng8, Stx12, Cdan1,
Ctr9, Flcn, Psmd4, Pias1, Uso1, Kif1b, Pfn1, Bcl2l11, Pkd1, Atxn2, Txndc11, Sspn, Wdr45b, Rab10, Kifbp, Ankrd10, Psmd3, Kdm3a, Selenow, Rplp2, Kif1c, Inca1, Zfp36l2, Akap13, Tbc1d20,
Rbm5, Alas1, Ufl1, Xbp1, Rrbp1, Myh9, Mocs3, Dpm1, Ybx1, Zfp346, Zfyve16, Slc20a1, Bltp1, Matr3, Klhl24, Dctn4, Trappc8, Zfp36, Rps4x, Rps16, Ostc, Nudcd1, Gsto1, Eny2, Rpl31,
Actr10, Gcsh, Cdkn2aip, Tubg1, Retreg3, Add3, Brap, Acad10, Adam10, Mrpl17, Ctbs, Rpl14, Gm33989, Bnip2, Vma12, Poldip2, Snrpd3, Sdhc, Mpz, Gucd1, Mtmr10, Mrps17, Exoc6b, Sae1, Herc4,
Spry4, Ptma, Vps25, Ywhae, Strap, Tkt, Abcc10, Serpinb6a, Ripk1, Tango6, Slc1a5, Snx2, Pank2, Ccng1, Sra1, Wdr76, Mfap1a, Dars1, Sap18b, Sap18, Micu3, Trappc14, Tsc22d2, Mob1b, Rita1,
Ddx54, Flvcr1, Ccni, 2010109A12Rik, Naxe, Osbpl8, Smim8, Zfp830, Nrf1, Cct6b, Dad1, Abhd4, Ggps1, Cyfip1, Bcas2, Arid4b, Ppib, Map3k2, Hexim2, Dnaja4, Psmd11, Ttpal, Prmt9, Ppm1b, Pik3c2a,
Trim33, Upf3a, Ipo7, Nfat5, Gnb1l, Ttc17, Oaz2, Aacs, Rack1, Arf1, Fbrsl1, Rpl28, Tnrc6a, Mknk2, Ube2a, Tbpl1, Stau1, Terf2ip, Kars1, Idh1, Slc29a3, Eps15l1, Ube2s, Rnd3, Lin7c
